aster
Drosophila melanogaster, Gene Ontology annotations

An array of microtubules emanating from a spindle pole MTOC that do not connect to kinetochores.

Identifier: GO:0005818
Parent terms: is a intracellular membraneless organelle; is a supramolecular complex; part of spindle
Child terms with annotated genes: astral microtubule (9)
Aspect: cellular component
Evidence codes: IDA direct assay

Genes annotated directly (5):
- Klp61F (Kinesin-like protein at 61F): located in, IDA PMID:10469596
- mira (miranda): colocalizes with, IDA PMID:12586070
- Klp3A (Kinesin-like protein at 3A): located in, IDA PMID:9199363
- Rep (Rab escort protein): located in, IDA PMID:10082978
- DCTN1-p150 (Dynactin 1, p150 subunit): located in, IDA PMID:17046997

Further genes annotated to more specific terms (9):
- alphaTub84B (alpha-Tubulin at 84B)
- btv (beethoven)
- Dhc98D (Dynein heavy chain at 89D)
- Khc-73 (Kinesin heavy chain 73)
- kl-2 (male fertility factor kl2)
- Klp10A (Kinesin-like protein at 10A)
- Klp67A (Kinesin-like protein at 67A)
- shot (short stop)
- tacc (transforming acidic coiled-coil protein)
